Relations of Homo sapiens TAF6 in MSigDB transcription factor motif sets, through Pathway Commons

TAF6 has its expression controlled by RUNX2; SP1; YY1.